# positive regulation of somatic stem cell population maintenance

Organism: Bos taurus
Source: Gene Ontology annotations
Aspect: biological process
Evidence codes: IEA electronic annotation

Any process that activates or increases the frequency, rate or extent of somatic stem cell population maintenance.

Genes annotated directly (1):
- TP63 (tumor protein p63): involved in, IEA

Identifier: GO:1904674
Synonyms: up regulation of somatic stem cell population maintenance; up-regulation of somatic stem cell population maintenance; upregulation of somatic stem cell population maintenance
Parent terms: is a positive regulation of stem cell population maintenance; is a regulation of somatic stem cell population maintenance
Regulates: positively regulates somatic stem cell population maintenance
